PFOCR Pathway Figure Associations 2023
Organism: Homo sapiens
Source: Harmonizome

PMC3104579__F1: CD34, CD44, CXCR4, ICAM1, ICAM3, MSC
  RhoA/ROCK I pathway and remodeling of microtubule network underlie the polarization and migration of HSPCs (Pathway Figure Optical Character Recognition, )
PMC3137255__F2: BOC, GLI2, KIF7, PTCH1, SMO, SUFU
  A simplified model for Hh signaling in mammalian cells (Pathway Figure Optical Character Recognition, )
PMC3061066__F7: ATM, MDC1, RAD50
  Model demonstrating the possible mode of action of hSSB1 (Pathway Figure Optical Character Recognition, )
PMC2788159__F1: MTOR, PDK1, RHEB, TSC1, TSC2
  Regulation of mTORC1 mTORC1 is a multiprotein complex composed of Raptor, mLST8, PRAS40, and FKBP38 and regulates protein synthesis and cell growth by phosphorylating S6K1 and 4EBP1 (Pathway Figure Optical Character Recognition, )
PMC3124877__F1: CYP2E1, MYD88, TLR4
  Pathway of alcoholic injury resulting in the direct production of oxidative stress and the LPS-TLR pathway that culminates in production of cytokines and other inflammatory processes that result in hepatitis of the liver (Pathway Figure Optical Character Recognition, )
PMC2997006__F1: RHEB, TSC1, TSC2
  Tor pathway in the model fungi Saccharomyces cerevisiae and Schizosaccharomyces pombe (Pathway Figure Optical Character Recognition, )
PMC2731678__F3: BAD, CDH1, DLC1, ILK, PCBP1, RAF1
  PAK Signaling in Oncogenesis (Pathway Figure Optical Character Recognition, )
PMC2784807__F1: CP, FAS, SHE, STAT3, TH, TRA
  IL-10 and IL-6 signaling pathways among 2,102 DEG due to IMI with Streptococcus uberis (Pathway Figure Optical Character Recognition, )
PMC2118421__F7: FYN, GRB2, LYN, SYK
  Proposed model of RasGRP1 in FcɛRI-mediated signaling (Pathway Figure Optical Character Recognition, )
PMC3170890__F1: PDK1, SET, STAT3
  IL-10 signal transduction and hypothesized treatment by dual gene therapy (Pathway Figure Optical Character Recognition, )
PMC3174390__F4: SMAD2, SMAD3, SMAD4, SMAD7, TGFB1
  Inhibitory role of Smad7 in renal fibrosis and inflammation (Pathway Figure Optical Character Recognition, )
PMC151138__F1: APC, IL12RB2, STAT1, STAT4
  Signaling and transcriptional pathways of Th1 differentiation and the potential role of c-Rel (Pathway Figure Optical Character Recognition, )
PMC3189824__F2: CD40, LTBR, PTS, REL, RELB
  Schematic model for the activation of NFKB signaling pathways (Pathway Figure Optical Character Recognition, )
PMC3219092__F3: BAD, FOXO1, PTEN, SRC
  Nox regulation of the PI3K/AKT pathway (Pathway Figure Optical Character Recognition, )
PMC2898443__F1: ELF2, ELF3, ELF5, MET
  The eukaryotic 80 S initiation pathway (Pathway Figure Optical Character Recognition, )
PMC3193874__F2: IGF1R, IRS1, PTEN
  Caloric Restriction and Chronic Inflammatory Diseases (Pathway Figure Optical Character Recognition, )
PMC3193496__F1: HIPK2, POP1, SYS1, TCF3
  Two conserved branches of the canonical Wnt pathway (Pathway Figure Optical Character Recognition, )
PMC2556273__F8: AKT1, AKT2, PDK1
  Peptides identified in the insulin/insulin-like growth factor 1 signaling pathway can be used as proteotypic peptides in future targeted analyses (Pathway Figure Optical Character Recognition, )
PMC2270852__F5: EGFR, MET, MTOR, PTEN, SMAD4, STAT3
  Schematic of signaling pathways in PDAC (Pathway Figure Optical Character Recognition, )
PMC2758554__F3: GC, HDAC2, RELA
  Deacetylases and NFKB in Redox Regulation of Cigarette Smoke induced Lung Inflammation: Implications in Pathogenesis of COPD (Pathway Figure Optical Character Recognition, )
PMC2869521__F4: CYLD, MTOR, RALB, TBK1
  Solid tumors activate the NFKB pathway to maintain cell survival (Pathway Figure Optical Character Recognition, )
PMC2864659__F6: EGR1, HLF, OGG1, TF
  APE1 has dual roles in redox and DNA repair (Pathway Figure Optical Character Recognition, )
PMC151022__F1: SMAD2, SMAD4, SMAD6, SMAD7
  TGFB signaling pathway (Pathway Figure Optical Character Recognition, )
PMC2720031__F1: CX3CL1, IGF1, TPR
  GR signal transduction pathway (Pathway Figure Optical Character Recognition, )
PMC2857326__F7: BAX, BCR, BIK, FADD, FAS
  TGFB induces apoptosis in human B cells via transcriptional regulation of BIK and BCL-XL (Pathway Figure Optical Character Recognition, )
PMC2650409__F6: MLST8, MTOR, PDK1, REST, RICTOR
  c-Src Regulates Akt Signaling in Response to Ghrelin via Beta-Arrestin Signaling-Independent and -Dependent Mechanisms (Pathway Figure Optical Character Recognition, )
PMC3204314__F7: JAK2, SOCS3, STRA6
  Signalling by vitamin A and retinol-binding protein in regulation of insulin responses and lipid homeostasis (Pathway Figure Optical Character Recognition, )
PMC3238080__F2: BDNF, EEF2, NACA
  Regulation of intracellular signaling by antiepileptics and modulators of glutamate, acetylcholine, and melatonin systems (Pathway Figure Optical Character Recognition, )
PMC3248866__F2: BAX, EGF, EGFR, SRC
  HPV 16 E5 enhances growth factor signalling pathways (Pathway Figure Optical Character Recognition, )
PMC1779657__F2: AKT1, RHEB, TSC1, TSC2
  Recent observations on the regulation of fetal metabolism by glucose (Pathway Figure Optical Character Recognition, )
